Organism: Rattus norvegicus
Source: TISSUES (Jensen lab), experiments channel; confidence from 1 to 5
Aspect: BrendaTissueOBO

Genes annotated directly: confidence 0, Array (955):
A0A0G2K8X5_RAT A2m Aadat Aard Abcc6 Abcc8 Abhd13 Acads Ackr5 Aco1 Acot2 Acp2 Acp3 Acsm3 Actr2 Acvr1c Acvr2a Acy1 Adar Adcy3 Adcy6 Adcyap1r1 Adgrl3 Adk Adra2a
Adra2c Aebp1 Afdn Afp Agtr2 Ahnak Ahr Ahsg Aifm2 Akr1c14 Akr1c3l1 Akr1d1 Akr7a3 Aldh1l1 Aldh5a1 Aldob Alpi Amacr Ambp Amelx Ampd1 Anapc16 Angpt2 Ankrd24 Anp32a
Anpep Anxa1 Anxa3 Anxa7 Ap4s1 Apol3l1 Aqp4 Aqp9 Arc Arf2 Arhgap25 Arhgef4 Arhgef7 Arih2 Arl2 Arl5a Arl6ip6 Arnt Arnt2 Arpp21 Arr3 Arrdc1 Asah1 Asgr1 Asic1
Asmt Asns Atf2 Atp12a Atp2a3 Atp2b4 Atp4a Atp6v1b2 Atrx-2 Atxn3 Atxn7l3 Avp Avpr2 Azgp1 Azi2 B3galt5 B3glct B4galnt1 B4galt1 Bcl2 Bcl2l2 Bdh1 Bend3 Bet1 Bgn
Bid Bmal1 Bmp2 Bmp3 Bmp6 Bmp7 Bok Bpifa2 Brca1 Bub1b C1qc C1s C3 C4bpb C5ar1 C7h8orf33 C8b C8h15orf61 Cacna1s Calca Calcr Calml4 Camk4 Cap1 Capg
Capn3 Capn8 Casz1 Cav3 Cblif Cbs Ccdc141 Cck Cckar Cckbr Ccl11 Ccl2 Ccl20 Ccnb1 Ccnc Cct6a Cd14 Cd1d1 Cd247 Cd38 Cd3g Cd44 Cd5 Cd52 Cd53
Cd55 Cd79b Cd86 Cdc25b Cdc42bpb Cdc42ep3 Cdh17 Cdk18 Cdk7 Celf2 Cenatac Cep104 Cep78 Cerkl Ces1c Cfp Cga Cgm4 Cgrrf1 Chd6 Chdh Chrm1 Chrm2 Chrm4 Chrm5
Chrna4 Chrnb4 Cit Clba1 Clcn5 Cldn7 Clk3 Cnga1 Cnga3 Cngb1 Cnksr3 Cntfr Cntn1 Cntn4 Col11a1 Col4a5 Col5a2 Col8a1 Comt Cox6a2 Cox6c Cox8b Cp Cpg1 Cplx1
Cps1 Cpt1a Cpt1b Cpt2 Cpz Creg1 Crhr1 Crlf2 Crppa Cryaa Cryba1 Csap1 Csf2rb Csn3 Csnk1a1 Cspp1 Csrp2 Cst8 Cth Ctps2 Ctsc Cul2 Cwf19l2 Cxcr4 Cyb5b
Cyp17a1 Cyp1a1 Cyp1a2 Cyp1b1 Cyp24a1 Cyp26b1 Cyp2b3 Cyp2c11 Cyp2c13 Cyp2c23 Cyp2c6 Cyp2e1 Cyp2g1 Cyp4a8 Cyp4f6 Cyp7a1 Dab2 Ddr2 Ddx39a Defb1 Dennd3 Dgcr6 Dgkb Dgkg Dgkh
Dglucy Dhrs7b Dlg2 Dnajb5 Dnase1 Dnmt1 Dock8 Dpep1 Dpp4 Dpp6 Dpyd Dpys Dspp Dtd2 Ebp Eef2k Efna1 Egfr Egln3 Egr4 Eif2b2 Eif4e2 Emc8 Ensa ENSRNOP00000051312
Entpd2 Erbb3 Erbb4 Ercc8 Esrra Ets1 Eva1a Exoc6 Exoc7 Exosc9 F10 F1LVL9_RAT F1LW26_RAT F1M7Z6_RAT Faah Fabp3 Fance Farsa Fas Fbp2 Fbxo30 Fcer1a Fcgr2a Fga Fgb
Fgf9 Fgfbp3 Fgfr1 Fgfr1op2 Fgfr2 Fgg Fhl2 Fmo1 Fmod Folh1 Fos Foxa3 Fra10ac1 Fshr Fst Fut2 Fzd1 G0s2 Gabra1 Gabra2 Gabra3 Gabra4 Gabre Gad2 Galnt6
Galt Gclc Ggcx Ggt1 Ghsr Ginm1 Gip Gipr Gja5 Gjb2 Gk Glp1r Glra3 Gna12 Gne Gng7 Gnmt Gnrhr Golga2 Gorasp1 Gpalpp1 Gpc2 Gpr15lg Grifin Grik2
Grik5 Grin2a Grk2 Grm7 Grpca Gskip Gsr Gsta3 Gtf2f2 Guca2b Gzmbl2 Hal Hand2 Hbe2 Hbp1 Heatr5a Hes1 Hfe Hif1a Hip1 Hipk3 Hk2 Hmgb2 Hnmt Hoga1
Homer2 Hpcal1 Hpcal4 Hpd Hsd3b5 Hsd3b7 Hspa1b Htr2a Htr2c Htr4 Htt Hyal2 Ica1 Ide Ifnar1 Ifngr1 Igfals Igfbp3 Igfbp6 Igll1 Igsf6 Il10 Il15 Il18 Il1b
Il1rap Il3 Il33 Il4 Il6 Il6r Il6st Inhba Insrr Ints13 Iqgap2 Irf7 Irs2 Isl1 Itgb7 Itpka Jag1 Jag2 Jak1 Junb Kalrn Kank2 Kat5 Kbtbd12 Kcna2
Kcna4 Kcnab1 Kcnc3 Kcne1 Kcnh2 Kcnj1 Kcnj14 Kcnj15 Kcnj16 Kcnj3 Kcnj4 Kcnj6 Kcnk3 Kcnma1 Kcnmb1 Kcnn2 Kcnq3 Kcns3 Kctd15 Kdm3a Kdr Khdrbs1 Kiaa0040 Kit Kitlg
Klf10 Klf6 Klhl22 Klhl41 Klrb1a Krt8 Kyat1 Lamb2 Laptm4a Lbh Lbr Lck Lcorl Ldb3 Lepr Lgals3 Lgals9 Lgr4 Lhb Lig4 Lin7b Lman1 Lmna Lmnb1 LOC103689933
Lrch4 Lrfn4 Lrp2 Lta Ltbp1 Ltbp2 Ly6c Lyn Lzts1 M0RCC9_RAT Magi2 Magt1 Man1a1 Man2a1 Manea Map3k3 Map4k1 Map4k4 Mapk12 Mapre1 Matk Max Maz Mbl1 Mbtps2
Mcm6 Med1 Med13l Med25 Med4 Med6 Mep1a Met Metrnl Mfng Mgat2 Mgll Mgmt Mgp Mims1 Mipep Mkrn2 Mlh1 Mllt10 Mme Mpi Mpst Mpzl1 Mrpl40 Mrpl44
Mrps11 Mrto4 Ms4a2 Msn Mtfr1 Mtpn Mtr Mtrf1l Muc2 Mvk Mx2 Mybph Myc Mycn Myh11 Myh7 Myh9 Myl1 Myl11 Myl2 Myl7 Myl9 Mylk2 Myo1e Myog
Naa15 Nat2 Nbl1 Ncs1 Ndufs1 Neo1 Nexn Nfasc Ngfr Ninj1 Nipbl Nipsnap2 Nkx6-1 Nlrp6 Nme4 Nme6 Nog Nol3 Nop58 Nos1 Nos2 Nppc Npr1 Nptn Nr0b2
Nr1d1 Nr2f2 Nr3c2 Nr4a2 Nr4a3 Nrbp1 Nrn1 Nrp1 Nsdhl Nsf Nthl1 Nup107 Nup50 Nup54 Ogt Ola1 Olr1 Olr59 Oprk1 Oprm1 Or10al5b Or10al7 Or4c52 Ormdl2 Osbpl2
Otc P22k15 P2rx3 P2rx6 P3h4 Pacsin2 Pak1 Pank2 Paqr3 Pard3 Parp2 Patj Pax4 Pbsn Pcca Pcolce Pcp4l1 Pcsk5 Pdcd2 Pde1b Pde4d Pde6d Pdgfa Pdhx Pdlim1
Pdpn Pdzd11 Per2 Pex1 Pex11a Pfkfb3 Pfkl Pgap2 Pgr Phaf1 Phf3 Phkg1 Picalm Pigl Pik3r1 Pik3r2 Pim3 Pip Pitx2 Pkib Pla2g5 Pla2g6 Plaa Plagl1 Plcb3
Plcd4 Pld2 Plpp2 Plscr3 Pon1 Ppig Ppip5k2 Ppox Ppp1r10 Ppp1r15a Ppp1r9a Ppp2r2c Ppp3cb Prkaa2 Prkcg Prkch Prkd3 Prl Prl8a4 Prl8a7 Prodh2 Prpmp5 Prps2 Prrg1 Prss8
Psip1 Psmb9 Psmd10 Psme4 Ptbp3 Pten Ptger3 Ptgfr Ptgfrn Ptgs2 Ptpn11 Ptpn2 Ptpn21 Ptpn3 Ptpn6 Ptpre Purb Pygl Pzp2 R3hcc1 Rab12 Rab13 Rab26 Rab38 Rab3c
Rab3ip Rab4a Rab8b Rabep2 Rabif Ranbp3 Rapgef3 Rapgef4 Rasa1 Rasa2 Rasgrf1 Rasgrp1 Rasl11a Rasl11b Rassf2 Rassf5 Rbfox2 Rbl2 Reg1a Renbp Rfc1 Rfk Rgn Rgs14 Rgs19
Rgs4 Rgs8 Rhd Rhno1 Rhoa Rhoc Rhoxf5 Rida Rilpl2 Rims1 Ripk3 Rnase3 Rnf4 Rock1 Rock2 Rom1 Rpa3 Rph3a Rph3al Rpl30 Rps6kb1 Rsph1 RT1-M3-1 S100a4 S100g
S1pr1 Sack1f Safb Sardh Scaf1 Scaf8 Scamp2 Scarb2 Scd Scgb1d2 Scgb1d4 Scgb2a1 Scn4a Scn8a Sdc1 Sdc2 Sdc3 Sell Semg1 Septin4 Serpina1 Serpina4 Serpinb3a Serpine2 Serpinh1
Serpini2 Setd6 Sgk1 Sgk2 Sh2b3 Sh3gl2 Shank1 Shank2 Shb Shisa4 Si Sin3b Slbp Slc10a2 Slc12a1 Slc13a2 Slc13a3 Slc14a1 Slc14a2 Slc15a1 Slc15a4 Slc16a7 Slc17a1 Slc19a1 Slc1a2
Slc1a6 Slc20a2 Slc22a1 Slc22a5 Slc23a3 Slc24a2 Slc25a20 Slc25a30 Slc26a1 Slc28a2 Slc29a1 Slc2a2 Slc2a5 Slc34a1 Slc35f6 Slc44a4 Slc4a1 Slc4a3 Slc6a2 Slc6a5 Slc6a6 Slc6a9 Slc9a2 Slco2a1 Slfn2
Slfn5 Slit1 Slk Slx9 Smad1 Smad4 Smc3 Smc4 Smcp Snap29 Snap91 Sncb Sod3 Sox10 Sp4 Spa17 Spam1 Spast Spire1 Spp2 Sptlc1 Srd5a3 Srgn Ssrp1 Sstr2
Sstr4 St6gal1 St6galnac3 Stat5a Stk24 Stmn4 Stx7 Sult1c3 Sult5a1 Sumo1 Supv3l1 Svbp Svil Sycp3 Syk Syn1 Syngr1 Syt11 Syt3 Tacr3 Taf9b Tagln Tardbp Tcf21 Tef
Tesc Tff3 Tfrc Tg Tgfbr2 Tgm4 Tgoln2 Thbd Thop1 Timp1 Tle1 Tle4 Tln1 Tmem101 Tmem120a Tmem205 Tmem237 Tmem59 Tmem71 Tmod2 Tmsb15b2 Tmt1b Tnc Tnf Tnfrsf1b
Tnni3 Tnr Tns1 Tns2 Top2a Tpbpa Tpm4 Tpo Trh Trib3 Ttc8 Tubgcp4 Tulp1 Txnip Txnl4b Ube2e3 Ubtf Ucp3 Ugt2b35 Unc50 Uox Vav2 Vcan Vdac1 Vipr1
Vom1r97 Vom2r53 Vom2r75 Vps26a Vps39 Wasl Wdpcp Wdr31 Wdr35 Wee1 Wfdc1 Wipf3 Wt1 Xrcc5 Xrn2 Xylt2 Ybx1-ps3 Ykt6 Zbtb38 Zc3hc1 Zdhhc5 Zeb1 Zfp111 Zfp326 Zfp354a
Zfp386 Zfp426 Zfp692 Zhx2 Zp2

Genes annotated directly: confidence 1, Array (1053):
Aagab, Aatk, Abcb6, Abcc1, Abcc9, Abcd3, Abhd14b, Abracl, Acaa2, Acadm, Acadvl, Acsl6, Actc1, Acvr2b, Adam17, Adap1, Adarb1, Adcyap1, Add3, Adgrl1, Adipor2, Adprh, Aggf1, Agtpbp1, Agtr1a,
Agtr1b, Agxt, Ahcy, Aif1, Aifm1, Aimp2, Ak1, Ak3, Akap1, Akap11, Akap8, Akip1, Aktip, Alad, Alas1, Alb, Alcam, Aldh2, Aldh3a2, Alg10, Alox15, Alpl, Amigo1, Ampd3, Anapc4,
Ank3, Ankfy1, Ankib1, Anxa2, Anxa6, Aopep, Ap1b1, Ap1s1, Ap2a2, Ap2b1, Ap2s1, Ap3m1, Apbb3, Apc, Apeh, Aph1a, Apmap, Apob, Apoc3, Aqr, Arf1, Arf6, Arfgap1, Arfgap2, Arfrp1,
Arg1, Arhgap1, Arl10, Arl3, Arl4a, Arl6ip4, Armc6, Arpc1b, Arpc4, Arrb2, Art2b, Asb1, Asic2, Asl, Ass1, Ate1, Atg13, Atg16l1, Atosb, Atp13a1, Atp1b2, Atp2b1, Atp2b2, Atp2b3, B4galt6,
Bacc1, Bag6, Bcar1, Bcat1, Bckdha, Bckdhb, Bcl2l1, Bcl2l11, Bdnf, Begain, Bet1l, Blvra, Bmyc, Boc, Bpifa2f, Brap, Btg2, Btg3, Bud13, Bud31, C19h19orf53, C1qb, C1r, C4h2orf68, C7h22orf23,
C9h2orf69, Ca2, Ca4, Cabp1, Cacna1a, Cacna1c, Cacna1d, Cacnb2, Cacnb3, Cadps2, Calb2, Calu, Camk1, Camk2d, Camkk1, Camkv, Camlg, Casp1, Casp2, Casp3, Cast, Cavin3, Cbfa2t2, Cbx5, Cby1,
Ccdc124, Ccdc88c, Ccnd1, Ccnd2, Ccnd3, Ccnl1, Cd47, Cd48, Cd74, Cd82, Cd9, Cdc34, Cdc42bpa, Cdc5l, Cdh2, Cdh8, Cdk13, Cdk16, Cdk4, Cdk5, Celsr3, Cept1, Cgref1, Champ1, Chd2,
Chga, Chka, Chkb, Chmp1a, Chordc1, Chrm3, Chrna7, Chst10, Ciao1, Cibar1, Cipc, Cited2, Clip2, Clpb, Cluh, Cmc2, Cmss1, Cmtm6, Cnih2, Cnksr2, Cnnm4, Cnot2, Cnpy2, Cnr1, Cntnap1,
Col1a1, Col3a1, Copb1, Cops7a, Coq3, Coro1a, Cox4i2, Coxfa4l2, Cpd, Cplx2, Cpq, Cpsf3, Cpsf4, Cpsf7, Cptp, Crcp, Crem, Crhbp, Crmp1, Crot, Crygd, Csad, Csdc2, Csnk1d, Csnk2a1,
Cspg5, Ctbs, Ctnnd2, Ctsh, Cuta, Cxxc5, Cyb5a, Cyba, Cyfip2, Cyp27a1, Cyp2d4, Cyp4a1, Cyp7b1, Cyth2, Dact2, Dapk3, Dars1, Dbi, Dbn1, Dbnl, Dcakd, Dclk1, Dcn, Dctn1, Ddit3,
Ddrgk1, Ddx21, Ddx46, Deaf1, Dgat1, Dgkz, Dhcr7, Dhfr, Dhx36, Dhx9, Dis3l2, Dkc1, Dlat, Dlg1, Dlg4, Dlgap1, Dlgap4, Dmac2, Dnaja3, Dnm1l, Dnm2, Dnpep, Dock9, Dpf1, Dpp3,
Dpy19l1, Dpysl2, Dpysl4, Dus1l, Dusp1, Dusp6, Dynlt1, Dyrk1a, Eaf1, Ece1, Echs1, Eci1, Edem3, Eed, Efemp1, Eftud2, Eid1, Eif2ak2, Eif2ak3, Eif2b1, Eif2b3, Eif2b4, Eif2b5, Eif2s1, Eif2s3,
Eif4a2, Eif4e, Eif4ebp1, Elp4-ps1, Emb, Emd, Epb41, Epha5, Ephx1, Ephx2, Ercc1, Ero1b, Errfi1, Etfdh, Evi5, Exoc2, Ezr, F1LME6_RAT, F2r, Fabp6, Fabp7, Fah, Faim2, Fam135a, Fam162a,
Fam216a, Fam219b, Fam241b, Fam32a, Fasn, Fbxo21, Fbxo22, Fbxo38, Fbxw5, Fcgrt, Fdx1, Fdxr, Fen1, Fer, Fggy, Fhip2a, Fhip2b, Fkbp1b, Fkbp3, Flnc, Flot2, Fmc1, Fn1, Fn3k, Fntb,
Fosl2, Foxk2, Foxn3, Frmd5, Fryl, Fstl1, Fuca1, Furin, Fut1, Fxyd1, G3bp2, Gabra5, Gabrb1, Gabrd, Gabrg2, Gadd45a, Gak, Gas6, Gas7, Gatm, Gclm, Gdi1, Gfer, Gfm1, Gfra1,
Gfra2, Ggh, Ghr, Ghrh, Git1, Glmn, Glra1, Gmpr, Gnaz, Gnb5, Gng10, Gng8, Gnrh1, Golgb1, Gon7, Gosr1, Gpam, Gpc1, Gpc3, Gpd2, Gphn, Gpr161, Gpr176, Gps1, Gramd4,
Grb14, Gria1, Gria2, Gria3, Gria4, Grik4, Grin1, Grin2c, Grin2d, Grin3a, Grip2, Grk6, Grm1, Grm3, Gse1, Gss, Gstk1, Gstt2, Gtf2b, Guk1, H2ax, Hax1, Hdac2, Hdlbp, Helz,
Hgf, Hibadh, Hikeshi, Hivep2, Hmgcl, Hmgcr, Hmgcs2, Hmox2, Hnf1a, Hnf4a, Hnrnpd, Hnrnpk, Homer1, Hook1, Hpca, Hps3, Hras, Hs6st1, Hsd11b1, Hsd17b10, Hsd17b8, Hsf1, Hspa13, Hspb1, Htr3a,
Htr5b, Htr7, Icam1, Id3, Idi1, Ifitm10, Ifrd1, Ift46, Igbp1, Igf1r, Igf2, Igf2r, Igfbp2, Igfbp5, Il12b, Il13, Il1a, Il1r1, Il4r, Imp3, Impa1, Inf2, Ing4, Ino80e, Ins2,
Ipo7, Irf1, Irf3, Irgq, Itga7, Itgae, Itgb1, Itpr1, Itpr3, Jak2, Jtb, Jup, KACB_RAT, Kars1, Kcna1, Kcna5, Kcnab2, Kcnd3, Kcnh3, Kcnj11, Kcnk1, Kctd20, Kif13a, Kifc3, Klf4,
Klk6, Kpnb1, Krt10, Krt18, Krtcap2, Kxd1, L1cam, Lemd2, Lenep, Leo1, Lep, Lgals1, Lhcgr, Limk1, Limk2, Lims1, Lin7a, LOC102546572, Lox, Loxl1, Lpar1, Lpl, Lrp3, Lss, Lxn,
Lypla1, Lysmd4, Lztr1, M0R6H0_RAT, Maco1, Madd, Maf, Mal, Man2b1, Man2c1, Map1b, Map2k5, Map2k6, Map3k12, Map6, Mapk8ip1, Mapk9, Mapkapk3, Marchf8, Mark3, Mcpt1l1, Mcrs1, Mdm2, Mecr, Mfge8,
Mgat1, Mgst1, Mgst2, Minpp1, Mios, Mllt3, Mlst8, Mms19, Mpdz, Mpv17l, Mras, Mrpl11, Mrpl23, Mrpl24, Mrpl38, Mrpl45, Mrpl50, Mrpl58, Mrps14, Mrps31, Msh2, mt-Nd6, Mta1, Mtdh, Mthfd1,
Mtmr10, Mtmr7, Mxi1, Myadm, Mybbp1a, Mydgf, Myh3, Myo5b, Myrf, Myt1l, Naa20, Nat1, Ncam1, Ncaph2, Ncbp2, Ncoa4, Nectin1, Nek9, Nell1, Nf1, Nfe2l2, Nfia, Nfib, Nfix, Nfkb1,
Nfkbia, Nfyb, Nfyc, Nipal2, Nkapd1, Nktr, Nmt1, Nnt, Nos1ap, Nos3, Notch1, Nphp1, Nppa, Npr2, Nptx1, Npy, Nqo1, Nr1d2, Nr1h2, Nr2f1, Nr2f6, Nr3c1-2, Nr4a1, Nras, Nrcam,
Nrdc, Nrg1, Nrgn, Nrxn2, Ntf3, Ntm, Ntrk2, Nubpl, Nup153, Nup88, Nup98, Nxf1, Oat, Ocln, Odf2, Opcml, Oprl1, Oxnad1, P2rx2, P2ry12, P4ha1, Pacs1, Padi2, Padi4, Pafah1b2,
Paip1, Pak3, Palm2akap2, Papola, Papss2, Parp1, Paxx, Pc, Pcbd1, Pcbp4, Pcm1, Pcmtd1, Pcmtd2, Pcsk2, Pcsk6, Pcsk7, Pcyt2, Pdcl, Pde2a, Pde4a, Pdia4, Pdlim5, Pdp1, Pdp2, Pdyn,
Pdzd4, Pelo, Penk, Pet100, Pex2, Pex6, Pfkfb1, Pfkfb2, Pfn1, Pggt1b, Phactr4, Phax, Phb1, Phldb1, Phrf1, Pi4kb, Pias2, Pias3, Pigf, Pik3ip1, Pin1, Pip4k2c, Pip4p1, Pisd, Pitpnb,
Pkn1, Plat, Plcb4, Plcg1, Pld1, Plec, Plekhm2, Plekho1, Plin2, Pllp, Plod3, Pmpca, Pnck, Pnlip, Pnn, Pnoc, Pnrc1, Pnrc2, Polb, Pold3, Polr2g, Polr3a, Polr3k, Pom121, Por,
Pou3f3, Ppard, Ppif, Ppil3, Ppm1a, Ppp1r12a, Ppp1r1a, Ppp1r21, Ppp1r36, Ppp1r9b, Ppp2ca, Ppp2r3a, Ppp2r5a, Ppp3r1, Ppp5c, Ppp6c, Ppt2, Prdm2, Prim1, Prim2, Prkaca, Prkar1a, Prkar2b, Prkcd, Prkce,
Prkcz, Prlr, Prmt1, Prmt7, Prph, Prpsap2, Prr13, Psen2, Psmc3, Psmc4, Psme2, Ptbp1, Ptgir, Ptgs1, Pth1r, Ptk2, Ptk2b, Ptms, Ptn, Ptpmt1, Ptpn1, Ptpn23, Ptpra, Ptprc, Ptprf,
Ptprm, Pts, Pvalb, Pxmp2, Pxn, Pygm, Qpct, Rab11fip5, Rab33b, Rab3a, Rab4b, Rab5b, Rabggta, Rad18, Rad23a, Rala, Ralb, Ralgapa1, Ralgds, Rap1b, Rara, Rb1, Rbck1, Rbm10, Rbp4,
Rchy1, Rcn3, Reep2, Reln, Rev1, Rfc4, Rgcc, Ric8a, Rictor, Rnaseh2a, Rnf112, Rnf157, Rnh1, Rnmt, Rnpep, Rpap2, Rpp21, Rprd2, Rps27l, Rragb, Rsad2, RT1-Ba, Ruvbl1, Rxrg, Ryk,
Samd1, Samd4b, Scaf4, Scamp1, Scarb1, Scfd1, Scfd2, Schip1, Scn1a, Scn1b, Scn2a, Scn3a, Scn9a, Sdhaf2, Sds, Sec11a, Selenow-2, Sema6b, Serinc5, Serp1, Serpinb9, Set, Sfpq, Sftpb, Sh2b1,
Sh3gl3, Shc2, Sigmar1, Sik2, Sipa1l1, Sirpa, Sirt7, Skic2, Skic8, Slc11a2, Slc12a2, Slc12a4, Slc15a2, Slc16a1, Slc1a1, Slc22a3, Slc25a10, Slc25a23, Slc25a26, Slc27a1, Slc27a2, Slc30a4, Slc35a1, Slc37a4, Slc3a1,
Slc41a2, Slc4a2, Slc4a7, Slc6a3, Slc6a8, Slc7a1, Slc7a3, Slc7a5, Slc8a1, Slc9a1, Slco1a2, Smc1a, Smim12, Smn1, Snap23, Snd1, Sod2, Sorbs2, Sord, Sort1, Sos1, Sox13, Speg, Spon1, Spop,
Spr, Sprr1a, Sptbn2, Sqstm1, Srd5a1, Sri, Ss18, Ssbp1, Ssbp2, St13, St3gal2, St3gal5, Stambp, Stard3, Stat2, Stip1, Stk25, Stk38, Stmp1, Strn4, Stx4, Stx5, Stx8, Sult1a1, Sult1d1,
Sult2a1, Supt5h, Svop, Sycn, Sys1, Syt17, Syt4, Syt5, Taf10, Tars1, Tatdn2, Tbc1d23, Tbc1d2b, Tbce, Tbk1, Tbp, Tcea2, Tcf12, Tcf3, Tcf4, Tcn2, Tcp11l2, Tep1, Tex261, Tfpi,
Tgfb3, Tgfbr3, Thrsp, Tjp2, Tlcd1, Tlcd5, Tmbim6, Tmem183a, Tmem214, Tmem255b, Tmem53, Tmem69, Tmpo, Tnfsf13, Tnrc6b, Tns3, Top1, Tor1aip1, Tp53, Tpd52l2, Tpp2, Tpst2, Trap1, Trappc1, Trappc10,
Trappc14, Trappc3, Trhr, Trim3, Trim32, Trim8, Trpc1, Tsc2, Tshr, Tspan17, Tspo, Ttr, Tubg1, Tvp23b, Txnrd2, Tyro3, Ubac2, Ube2a, Ube2g1, Ube2g2, Ube2j2, Ubqln1, Ubr1, Ubr5, Ucp2,
Ugcg, Ugdh, Ugt1a1, Ugt2b, Ulk2, Unc119, Uqcc2, Urgcp, Usf1, Uso1, Usp19, Usp37, Vamp1, Vcam1, Vcf1, Vegfa, Vegfb, Vezf1, Vgf, Vhl, Vps45, Vsir, Vsnl1, Vwf, Washc3,
Wbp11-2, Wbp4, Wdr74, Wiz, Wsb2, Xpnpep1, Xtbd1, Ybx3, Yif1a, Yipf3, Ylpm1, Ythdc1, Zc3h4, Zfp148, Zfp180, Zfp280d, Zfp36, Zfp423, Zfp580, Zfp697, Zfp706, Zfp775, Zftraf1, Zmat3, Zmym4,
Znrf1, Zswim8, Zup1

Genes annotated directly: confidence 2, Array (698):
Abat, Abi2, Acadl, Acat1, Acat2, Ache, Acox1, Acsl1, Acsl3, Acsl4, Acsl5, Actb, Adcy2, Add1, Adgrl2, Adh4, Adissp, Aftph, Agrn, Agt, Ak4, Akap12, Akr1b1, Akr7a2, Akt1,
Aldh1a1, Aldh7a1, Amd1, Amfr, Anapc5, Anxa5, Ap2m1, Ap3m2, Apbb1, Apex1, Aplp2, Apod, App, Aprt, Arf4, Arl1, Arpc5l, Asnsd1, Atp1a1, Atp1a3, Atp2c1, Atp5f1d, Atp5f1e, Atp5mc1, Atp5mc2,
Atp5pd, Atp6ap1, Atp6v0a1, Atp6v1c1, Atp6v1f, Atp9a, Atrn, Auh, Azin1, B2m, Bad, Becn1, Bhlhe41, Bicd2, Bin1, Blmh, Bloc1s2, Bnip3l, Bpnt1, Brcc3, Bsg, Btg1, C17h5orf24, C1qbp, Cabin1,
Cacna1b, Cacna2d1, Cadps, Calb1, Calm1, Calr, Camk2b, Cand1, Capn2, Capza1, Capza2, Cartpt, Cat, Cbfb, Ccndbp1, Ccne1, Ccng1, Cct3, Cd200, Cd24, Cd59b, Cd63, Cdc123, Cdc37, Cdipt,
Cdk17, Cdk5rap3, Cdo1, Cds1, Celf1, Ces1d, Chchd6, Chmp2a, Chn1, Chn2, Churc1, Ciao2b, Clcn3, Clns1a, Clta, Cltb, Cltc, Cnbp, Cnn3, Cnp, Cnrip1, Copb2, Cops8, Copz1, Cox7a2l,
Cox7b, Cr1l, Crip2, Cript, Crp, Cryab, Csde1, Csnk2b, Csrp1, Cstb, Ctbp1, Ctdsp1, Ctsb, Ctsd, Ctsl, Ctss, Ctxn1, Cx3cl1, Cxcl14, Cyb5r3, Cyc1, Dad1, Dbp, Dcaf6, Ddah1,
Ddc, Ddost, Ddt, Ddx39b, Ddx3x, Ddx50, Decr1, Dgka, Dlst, Dnaaf9, Dnaja2, Dnaja4, Dnajb1, Dnajb9, Dnajc5, Dnm1, Dpm2, Drd3, Dut, Dync1h1, Dync1i1, Dync1i2, Dync1li2, Dynlrb1, Dzip3,
Ech1, Edf1, Ednrb, Eef1a2, Eef1g, Eef2, Egr1, Ehmt2, Eif3b, Eif3d, Eif3m, Eif5, Eif5b, Elavl4, Elob, Eloc, Endod1, Eno2, Enpp2, ENSRNOP00000040703, Ergic1, Etfa, Evl, Exoc3, Fabp5,
Fbxo2, Fdft1, Fdps, Fev, Fez1, Fis1, Fkbp1a, Fkbp2, Fkbp4, Flot1, Fnta, Fyn, G6pd, Gaa, Gabarap, Gabbr1, Gabbr2, Gabrb2, Gad1, Gal, Gamt, Gch1, Gchfr, Gde1, Gfap,
Gipc1, Glg1, Glod4, Glra2, Gls, Gls2, Gnb1, Gnb2, Gnl3, Gnpat, Gnptg, Gns, Got1, Got2, Gpx1, Gpx4, Grb10, Grb2, Grina, Grn, Grpel1, Gsk3a, Gsk3b, Gsta1, Gsta4,
Gstm1, Gstm2, Gstm3-2, Gsto1, Gstp1, Gtf3c1, Gucy1a1, Gucy1b1, Gyg1, H2az1, Hacd3, Hadha, Hadhb, Hagh, Hba-a2, Hbb-b1, Hdhd2, Hgs, Hiat1-ps1, Higd1a, Higd2a, Hk1, Hmbs, Hmga1, Hmgb1-2,
Hnrnpa1, Hnrnpf, Hnrnpu, Hprt1, Hsd17b12, Hsd17b4, Hsp90b1, Hspa4, Hspa9, Hspb6, Hsph1, Huwe1, Hyou1, Id2, Idh1, Idh2, Idh3g, Ift25, Igf1, Ilkap, Ina, Inpp4a, Insig1, Iqsec1, Itih3,
Itm2b, Ivd, Jun, Kcnc1, Kcnc2, Kiaa0930, Kif3c, Klc1, Klf9, Klhdc3, Kras, Lamp1, Lamp2, Ldha, Lipa, Litaf, LOC100360507, LOC100911361, LOC102555453, LOC103690022, LOC687780-2, Lrpap1, Lrrc59, Lsamp, Lta4h,
Macroh2a1, Maea, Mag, Maob, Map1a, Map1lc3a, Map1lc3b, Map2k1, Map2k2, Mapk14, Mapk3, Mapk6, Mapk8ip2, Marcks, Mat2a, Matr3, Me1, Mfsd12, Mgst3, Micos13, Mif, Mmadhc, Mogs, Morf4l2, Mphosph8,
Mprip, Mrpl13, Mrpl3, Mrps6, Msmo1, Mt2, Mt3, Mtarc2, Mtch2, Mtfr2, Mtor, Mycbp2, Myl12a, Myl12b, Naca, Nae1, Nalcn, Nap1l1, Nap1l4, Napa, Ncdn, Nckap1, Ndn, Ndrg3, Ndufa3,
Ndufa5, Ndufa6, Ndufa8, Ndufa9, Ndufaf3, Ndufb10, Ndufb11, Ndufb2, Ndufb5, Ndufb6, Ndufb9, Ndufc1, Ndufs4, Ndufs7, Ndufs8, Ndufv2, Nedd4, Nedd8, Nefm, Nek7, Nell2, Nenf, Nme1, Nnat, Nolc1,
Npepps, Npm1, Nptx2, Nrxn3, Nsfl1c, Nsg1, Ntsr2, Nucb1, Nucleolin, Nudc, Nudt4, Nup58, Nup62, Odc1, Olfm1, Ormdl3, Oxr1, P4hb, Pafah1b1, Pam, Papss1, Pcmt1, Pcna, Pcp4, Pdap1,
Pdcd10, Pde4b, Pdgfra, Pdha1, Pdhb, Pdia3, Pdia6, Pdk2, Pdpk1, Pea15, Pex14, Pfdn2, Pfkm, Pgrmc1, Phb2, Phf20, Phgdh, Pi4ka, Pigr, Pip5k1c, Pitpna, Pkm, Plaat3, Plcb1, Plcl1,
Plekha1, Plpp1, Plpp3, Plrg1, Pmepa1, Pmp22, Pmpcb, Pnpo, Polr1d, Polr2f, Pomp, Ppa2, Ppdpf, Ppial4d, Ppib, Ppid, Ppm1b, Ppp1ca, Ppp1cc, Ppp1r16b, Ppp2cb, Ppp2r1a, Ppp2r2a, Ppp2r2b, Ppp3ca,
Ppt1, Prdx1, Prdx3, Prickle2, Prkacb, Prkcb, Prpsap1, Prune2, Psat1, Psma1, Psma3, Psma4, Psma5, Psmb1, Psmb2, Psmb3, Psmb6, Psmc1, Psmc2, Psmc5, Psmd11, Psmd13, Psmd2, Psmd4, Psme1,
Ptgds, Ptma, Ptov1, Ptp4a2, Ptpn5, Ptprn, Ptpro, Ptprs, Ptprz1, Pttg1ip, Rab11a, Rab14, Rab28, Rab3b, Rab6a, Rabac1, Rabep1, Rabgap1l, Rabggtb, Rac1, Rack1-2, Raf1, Ralbp1, Rbbp7, Rcn2,
Resp18, Ret, Rfx5, Rheb, Rhob, Rnf130, Rpl10a, Rpl11, Rpl13, Rpl14, Rpl15, Rpl18, Rpl22, Rpl23a, Rpl26, Rpl27, Rpl27a, Rpl29, Rpl36, Rpl7a-2, Rplp0, Rplp2, Rpn1, Rpn2, Rps13,
Rps15, Rps2, Rps25, Rps3a, Rps5, Rps7, Rraga, RT1-S3, Rtcb, S100a1, S100a10, Sart1, Sart3, Scg3, Scp2, Sdc4, Sdcbp, Sdha, Sec31a, Sec61b, Sec62, Sem1, Septin8, Serbp1, Serinc3,
Sfxn1, Sfxn3, Sh3kbp1, Sirt2, Slc12a5, Slc18a2, Slc1a3, Slc25a1, Slc25a11, Slc25a14, Slc25a17, Slc2a1, Slc32a1, Slc35b1, Slc3a2, Slc4a4, Slc5a6, Slc6a1, Slc6a15, Slc6a17, Slc6a4, Smad2, Smarcb1, Snap25, Sncg,
Snf8, Snn, Snrnp70, Snrpd3, Snx4, Socs7, Spint2, Spp1, Sptan1, Sqle, Srpk2, Srsf11, Srsf2, Srsf5, Ssb, Ssr3, Ssr4, Sst, Stk39, Stx12, Stx1a, Stx1b, Stxbp1, Sv2a, Syn2,
Syp, Tac1, Taf6, Tagln3, Taldo1, Tango2, Tcta, Tent4a, Th, Thra, Timm10b, Timm17a, Timm29, Timp2, Tjp1, Tkt, Tle5, Tmed10, Tmed2, Tmeff1, Tmem126b, Tmem47, Tmsb10, Tmsb4x, Tnfrsf21,
Tnk2, Tom1l2, Tomm6, Tpd52, Tpm1, Tpm3, Tra2b, Trappc6b, Trim63, Tspan3, Tst, Tuba4a, Tubb2b, Tubb4b, Tubb5, Tufm, Twf1, Txn2, Txnl1, Txnrd1, Uba52, Ube2b, Ube2i, Ubxn1, Ufsp2,
Ugt8, Uqcc4, Uqcrc2, Use1, Vamp2, Vamp3, Vat1, Vcp, Vim, Vmp1, Vps29, Vps33a, Vps33b, Vps4a, Wdfy1, Wdfy3, Ywhae, Zfand6, Zfp106, Zfp36l1, Zfp622, Zmym3, Zranb2

Genes annotated directly: confidence 3, Array (170):
Acly, Acot7, Akr1a1, Aldoa, Aldoc, Apoe, Atp1a2, Atp1b1, Atp1b3, Atp2a2, Atp5f1a, Atp5f1b, Atp5if1, Atp5pf, Atp5po, Atp6v0c, Atp6v1a, Atp6v1d, Bex3, Canx, Cd81, Cdc42, Cdh22, Chgb, Ckb,
Ckmt1, Clu, Cox4i1, Cox5a, Cox5b, Cox6a1, Cox8a, Coxfa4, Cpe, Cst3, Cycs-ps9, Cyp51, Dnaja1, Dtd1, Eef1a1, Eif4g2, Eif4h, Elovl5, Eno1, Erp29, Gabarapl2, Gap43, Gapdh, Glud1, Glul,
Gnai2, Gnao1, Gnas, Hmgcs1, Hnrnpa2b1, Hsp90ab1, Hspa5, Hspd1, Hspe1, Kctd13, Ldhb, LOC100910336, Maoa, Map2, Mapt, Mbp, Mdh1, Mdh2, Mfsd6, Mobp, Mpc1, Mrfap1, mt-Co1, mt-Co2, mt-Cytb,
mt-Nd1, mt-Nd2, mt-Nd4, mt-Nd5, Mthfr, Ndrg2, Ndrg4, Ndufb3, Ndufb8, Ndufc2, Nefh, Nefl, Nme2, Oaz1, Oaz2, Park7, Pebp1, Pfkp, Pgam1, Pgk1, Pja2, Pkia, Plp1, Ppp1cb, Prdx2,
Prdx6, Prkar1b, Prnp, Psap, Psma2, Psma6, Psma7, Psmb4, Psmb5, Psmd1, Pygb, Qdpr, Rab10, Rab11b, Rpl13a, Rpl17-2, Rpl18a, Rpl19, Rpl23, Rpl24, Rpl3, Rpl31, Rpl32, Rpl35, Rpl37l1,
Rpl4, Rpl5, Rpl6-ps1, Rpl8, Rpl9, Rps11, Rps16, Rps18, Rps23, Rps3, Rps4x, Rps6, Rps8, Rpsa, Rtn1, S100b, Scg2, Scg5, Slc25a3, Slc25a4, Slc25a5, Snrpn, Sod1, Sparc, Sparcl1,
Spock2, Stmn1, Sub1, Suclg1, Synj1, Tecr, Tf, Thy1, Tomm20, Tprg1l, Tsc22d1, Ttc3, Tuba1a, Uchl1, Uqcrfs1, Ywhab, Ywhag, Ywhah, Ywhaq, Ywhaz

Term: dorsal raphe nucleus
A large raphe nucleus extending from the anterior part of the pons through the mesencephalon; its neurons are serotoninergic.
Identifier: BTO:0002434
Parent terms: part of brain stem
